Organism: Homo sapiens
Source: ChEA3 tissue library, innate immunity
Content: genes co-expressed with the factor in samples of this tissue

Co-expressed genes (300):
CYP2U1, CAMSAP3, CFAP210, RAI2, SLC6A15, PCDH19, TPTE2, ELOVL4, CEP162, RSRC2, KCTD8, ZNF322, CFAP20, TTBK1, TRA2A, EFNA2, KIDINS220, NAALAD2, IRS4, JMY, TEKT1, SPPL3, EDA2R, HNRNPH3, HMGB1P20,
RP11-69M1.4, FGF2, CUL3, EIF4A2, RP11-462D18.2, BEND4, SLC17A8, MYH2, ZNF721, PUM1, PCDHAC1, ZKSCAN8P2, LMTK2, RBM24, NPY1R, RNASEH1P1, RSPH4A, SSXP10, HOXC13, EPHA4, TPRX2, AFF4, RRN3, IL31, NPIPB7,
RPSAP44, TINCR, EFNA3, FAM149A, HSFY3P, RPL23AP80, ADAMTS20, SOST, NPTX2, SLC26A7, ETNK2, SCAND3, MYH1, TMEM151B, METAP2, TNFRSF10D, TTC9B, DNAJC6, MATCAP2, COX11P1, WASHC2A, SNIP1, ARL5AP3, CAVIN4, MEX3C,
SLC25A52, CIART, ELAVL3, PIWIL2, UCP1, PCDHA12, YTHDF1, POU1F1, TRIM64, HSP90AB2P, POLR2A, CACNA2D2, HSPA4, KRT18P17, VWA3A, RP11-358N4.6, PPP1R3F, PWWP3B, AC011530.4, CFAP43, VXN, SNAPC1, FNDC7, CFAP53, BHLHA15,
HAUS6, LRRC37B, WNT11, CCDC181, CC2D2A, TACR3, MLF1, DTX3, WDR47, TRIM75, ARHGAP12, TNRC6C, HSPA12A, DNAH10, YTHDC1, CRY1, IQCJ-SCHIP1, SH3BGRL2, EIF3A, NUTM2F, PABPC4L, ATF7IP, MRPS31P2, FUBP3, ARMH4,
AC010731.4, SLC8A2, MAP7D2, FXR1, WDR19, BPTF, PLK2, KRT8P11, OIT3, EPB41L5, GHC-602D8.2, ANKRD26P1, KLHL24, AASS, MEX3B, KLHDC9, MSX2, DMPK, AC019097.7, RPE65, GET4, MAGEA6, ESF1, DNAJA1, RHEBP2,
FAM168B, RP11-131O15.2, TRIM64EP, WIF1, CEP85L, CNTN5, KIAA0753, WASHC2C, IMPG1, ANKRD31, HNRNPM, EPC1, RCBTB1, HAO2, RUNDC3A, GRID1, FBN3, RP11-11A9.1, GARRE1, LGR5, UBFD1, PREPL, PCDHA7, RSPO2, RRAGB,
SOX3, HS6ST2, PLA2G12B, VN1R13P, TCEAL7, MAP3K9, ZBTB20, CHRM3, JAM3, YWHAE, SDE2, LIN52, HSPH1, SCN8A, ZDBF2, AXIN2, PRRT1, NEK11, OR6E1P, RNF180, SLMAP, AC006486.9, PAX6, GARNL3, CAND2,
GOLGA6A, ERAS, RBAK, FBXO3, ARPP21, TAF7, ZNF286A, CTXND1, FUBP1, GPBP1, PPIG, ENTPD3, MKRN3, FLRT1, TVP23C-CDRT4, MAPK8IP2, RABGAP1, TMEM179, ARHGAP39, HSD11B2, TCEAL9, CLDN2, SRD5A2, OTUD3, TUFT1,
MRFAP1L1, CDR1, KMT5B, DYNLL2, USP54, RP11-104H15.12, RP11-35N6.6, GAST, ZNF501, KDM5B, ZNRF3, OLFM5P, KRTAP5-1, IRS1, GRIN2C, TLL1, IFT57, USP31, CTB-134H23.2, SFPQ, KAT6A, PPFIA3, UNCX, ATOH7, MAL2,
PCDHA11, ZC3H18, STAG1, HRK, HSPA4L, IL17D, PYY, PPM1D, CHST8, SPART, UNC119B, GPR176, TRPC4, CDKL2, RIPPLY2, DLG3, IRX5, ZNF887P, MRPS15P1, RRAS2, EN2, RMND5A, PHF24, RP11-2C24.5, APPBP2,
HOOK1, OVOL3, OR5AU1, KRTAP5-2, NUCLEOLIN, DUSP8, SERINC1, RANP4, GLRA2, RSF1, WLS, DNALI1, PTP4A2P1, TSPYL4, CRKL, ARID4B, TNKS, UBE2O, MAGI2, SREK1, PCSK2, HNRNPH1, ZRANB1, ARHGDIG, JPH1

Transcription factor: FOXJ1 (forkhead box J1)
